Selenium deficiency
Homo sapiens, DisGeNET, all sources

UMLS: C0238421
Class: Disease or Syndrome

Score below 0.1, mostly text-mined (44):
- ALB (albumin)
- BCL2 (BCL2 apoptosis regulator)
- DRD4 (dopamine receptor D4)
- GPX1 (glutathione peroxidase 1)
- CXCL8 (C-X-C motif chemokine ligand 8)
- NOS3 (nitric oxide synthase 3)
- SELENOP (selenoprotein P)
- SLC6A4 (solute carrier family 6 member 4)
- SELENOT (selenoprotein T)
- SELENOH (selenoprotein H)
- BGN (biglycan)
- CASP3 (caspase 3)
- CASP9 (caspase 9)
- COMT (catechol-O-methyltransferase)
- DCN (decorin)
- ACE (angiotensin I converting enzyme)
- MEGF8 (multiple EGF like domains 8)
- FKBP4 (FKBP prolyl isomerase 4)
- GPX3 (glutathione peroxidase 3)
- GPX4 (glutathione peroxidase 4)
- ICAM1 (intercellular adhesion molecule 1)
- IL1A (interleukin 1 alpha)
- IL1B (interleukin 1 beta)
- IL6 (interleukin 6)
- PDCD1 (programmed cell death 1)
- MAPK8 (mitogen-activated protein kinase 8)
- PTGS2 (prostaglandin-endoperoxide synthase 2)
- SELENOW (selenoprotein W)
- SOD1 (superoxide dismutase 1)
- STAT3 (signal transducer and activator of transcription 3)
- TLR2 (toll like receptor 2)
- TNF (tumor necrosis factor)
- TNFRSF1B (TNF receptor superfamily member 1B)
- TXN (thioredoxin)
- TXNRD1 (thioredoxin reductase 1)
- GPR132 (G protein-coupled receptor 132)
- VTA1 (vesicle trafficking 1)
- SECISBP2 (SECIS binding protein 2)
- OSR1 (odd-skipped related transcription factor 1)
- SELENOV (selenoprotein V)
- MIR128-1 (microRNA 128-1)
- MIR155 (microRNA 155)
- MIR33A (microRNA 33a)
- LOC110806262
